Relations of Homo sapiens CDC5L in MSigDB transcription factor motif sets, through Pathway Commons

CDC5L controls expression of ABLIM1; ACSL4; ACSM6; ACTR10; ADAMTS6; ADAMTS9; ADGRB3; AICDA; ALX1; ANGPT1; AP1S2; ARHGAP44; ARMCX4; ARPC5L; ARRDC3; ATOH1; ATRX; B3GNT6; BACH2; BAMBI; BCL11B; BCL6; BCOR; BMAL1; BMPR2.
CDC5L controls expression of BTBD3; C12orf42; C1orf21; CADM1; CALD1; CCL20; CDC42EP3; CDH6; CDIN1; CDKN2C; CENPI; CHD2; CHRDL1; CHRNA5; CITED2; CLASP1; CLDN1; COL16A1; CPEB4; CPNE1; CREB5; CSNK1G3; CTNND1; CTTNBP2NL; CUTA.
CDC5L controls expression of CUX1; DGKB; DIP2B; DLG2; DLL4; DNAJC5B; DNASE1L2; DUSP14; EDA; EDRF1; EGR2; ELP3; EMILIN1; ENPP2; ERRFI1; ESRRG; EYA1; FAM53C; FES; FGF10; FGF12; FNBP1; FOXA1; FOXN3; FOXP1.
CDC5L controls expression of FOXP2; FRMD4A; FUT11; FYN; GFRA1; GJA3; GK; GLI3; GMCL2; GOLPH3L; GPC3; GPR85; GPR87; H3-3B; HAO2; HESX1; HIPK1; HIVEP3; HMGA1; HNRNPA0; HOXA11; HOXA9; HOXB7; HOXC12; HOXC5.
CDC5L controls expression of HOXC6; HOXD10; HOXD12; HOXD9; HRK; HSPA2; IL10; IL20; IL21; ING3; INO80B; INPP4B; ITPKB; KCNK12; KCTD15; KLF12; KLF4; KLF8; KLHL32; KLHL4; KTN1; LIN7A; LINC00670; LMNA; LMO3.
CDC5L controls expression of LRFN5; LRR1; LYN; MAML1; MBNL1; MGLL; MINK1; MN1; MOS; MPLKIP; MSX1; MTTP; MUSK; MXI1; MYH6; MYL1; MYL2; NAP1L5; NDRG4; NEK6; NKX2-1; NKX2-3; NLK; NOL4; NOVA1.
CDC5L controls expression of NPTX1; NPVF; NRAS; NREP; NRP1; NRXN3; NSMCE3; ODF1; OSER1; OSR2; OTP; PABIR1; PAX2; PBX1; PBX2; PCDH8; PCDHGC3; PDGFA; PDZRN4; PHF21A; PHOX2B; PIK3R1; PIK3R3; PLAG1; PLCB3.
CDC5L controls expression of PLEKHH3; POGLUT1; POT1; POU3F1; PPARGC1A; PPP2R2B; PRDM13; PRKACB; PRKAG1; PROK2; PRPS1; PRRX1; PSMA8; PTBP3; PURA; RARA; RASAL2; RBM26; RBMS1; RCOR1; RGS1; RORA; RORB; RPA2; RREB1.
CDC5L controls expression of RRH; SALL1; SALL3; SAMSN1; SAT1; SCN7A; SCP2D1; SCUBE3; SDC1; SEC63; SESN3; SGK3; SHH; SLC12A8; SLC27A4; SLC44A5; SLC6A13; SLCO2A1; SLITRK2; SMARCA2; SMTNL2; SNTG1; SOBP; SREK1; STAG2.
CDC5L controls expression of STAT3; SUPT16H; SYT4; TAFA1; TCF21; TENM1; TGFB3; TGIF1; TLE1; TMPRSS3; TMSB4X; TMSB4XP1; TMSB4XP4; TMSB4XP6; TMSB4XP8; TMSB4Y; TNNI1; TNNI3K; TNS2; TRAF4; TRPS1; TSHZ2; UCHL1; UNC13D; USP13.
CDC5L controls expression of VANGL1; VDR; VEGFA; VSTM2L; WBP1L; WDR27; XIAP; YWHAG; ZBTB20; ZFPM2.
CDC5L has its expression controlled by ATF4; E2F1; E2F4; GABPA; GABPB2; MAF; NRF1; SPI1; TFDP1; TFDP2.